Set: PC(20:2(11Z,14Z)/18:3(9Z,12Z,15Z))
Species: Homo sapiens
Database: Harmonizome dataset HMDB Metabolites of Enzymes
Link: http://www.hmdb.ca/metabolites/HMDB08338
Set type: metabolite
Association: protein-metabolite associations by manual literature curation
Measurement: association by literature curation

Genes (77):
ABCB4, APOA5, ARFGAP1, ATP10A, ATP10B, ATP10D, ATP11A, ATP11B, ATP11C, ATP8A1, ATP8A2, ATP8B1, ATP8B2, ATP8B3, ATP8B4, ATP9A, BDH1, CEPT1, CHKA, CHPT1, CLC, LCAT, LPCAT1, LPCAT2, LPCAT3,
LRAT, LYPLA1, LYPLA2, MOGAT2, PCTP, PCYT1A, PCYT1B, PEBP1, PEBP4, PEMT, PITPNA, PITPNB, PITPNM1, PITPNM2, PITPNM3, PLA2G10, PLA2G12A, PLA2G12B, PLA2G15, PLA2G1B, PLA2G2A, PLA2G2C, PLA2G2D, PLA2G2E, PLA2G2F,
PLA2G3, PLA2G4A, PLA2G4B, PLA2G4C, PLA2G4D, PLA2G4E, PLA2G4F, PLA2G5, PLA2G6, PLB1, PLCD3, PLD1, PLD2, PLD3, PLD4, PLD6, PLSCR1, PLSCR2, PLSCR3, PLSCR4, PLSCR5, PLTP, PNPLA6, PTDSS1, SCGB1A1,
SGMS1, SGMS2
